Phenotype: Irregular myelin loops
Species: Homo sapiens
Database: Human Phenotype Ontology gene annotations
Description: Presence of irregular redundant loops of focally folded myelin in a peripheral nerve.
Identifier: HP:0007208
Parent terms: is a Peripheral hypermyelination

Genes with this phenotype in their diseases (1):
- MTMR2 (myotubularin related protein 2): Charcot-Marie-Tooth disease type 4B1 (OMIM:601382)
